Organism: Drosophila melanogaster
Source: Gene Ontology annotations
Aspect: cellular component
Evidence codes: IBA biological aspect of ancestor; ISS sequence or structural similarity

Genes annotated directly (1):
- CG12343 (uncharacterized protein): part of, ISS

Genes annotated directly: part of, IBA (4):
crn, CG4849, fand, CG14641

GO term: U2-type catalytic step 2 spliceosome
A spliceosomal complex that contains the U2, U5 and U6 snRNPs bound to a splicing intermediate in which the first catalytic cleavage of the 5' splice site has occurred. The precise subunit composition differs significantly from that of the catalytic step 1, or activated, spliceosome, and includes many proteins in addition to those found in the U2, U5 and U6 snRNPs.
Identifier: GO:0071007
Synonyms: major catalytic step 2 spliceosome
Parent terms: is a U2-type spliceosomal complex; is a catalytic step 2 spliceosome
